CGP 7930
Homo sapiens, Probes & Drugs

Targets (30):
- MEN1 (menin 1): biochemical pActivity 4.85
- LMNA (lamin A/C): biochemical pActivity 4.45
- GABBR1 (gamma-aminobutyric acid type B receptor subunit 1): biochemical pActivity 5.27
- FTL (ferritin light chain): biochemical pActivity 4.8
- PMP22 (peripheral myelin protein 22): biochemical pActivity 4.02
- NPSR1 (neuropeptide S receptor 1): biochemical pActivity 4.9
- CYP1A2 (cytochrome P450 family 1 subfamily A member 2): biochemical pActivity 4.6
- MAPK1 (mitogen-activated protein kinase 1): biochemical pActivity 4.53
- ALOX15 (arachidonate 15-lipoxygenase): biochemical pActivity 4.7
- ALDH1A1 (aldehyde dehydrogenase 1 family member A1): biochemical pActivity 4.35
- GMNN (geminin DNA replication inhibitor): biochemical pActivity 4.45
- TP53 (tumor protein p53): biochemical pActivity 4.6
- GABBR2 (gamma-aminobutyric acid type B receptor subunit 2): biochemical pActivity 5.27
- AMPC: biochemical pActivity 5.15
- CYP2C9 (cytochrome P450 family 2 subfamily C member 9): biochemical pActivity 8.1
- NFKB1 (nuclear factor kappa B subunit 1): biochemical pActivity 5.1
- CYP2C19 (cytochrome P450 family 2 subfamily C member 19): biochemical pActivity 4.6
- BLM (BLM RecQ like helicase): biochemical pActivity 4.9
- HIF1A (hypoxia inducible factor 1 subunit alpha): biochemical pActivity 4.9
- NFO: biochemical pActivity 4.95
- KCTD12 (potassium channel tetramerization domain containing 12): allosteric modulator
- KMT2A (lysine methyltransferase 2A): biochemical pActivity 4.85
- GRM5 (glutamate metabotropic receptor 5): allosteric modulator; biochemical pActivity 4.78
- CYP3A4 (cytochrome P450 family 3 subfamily A member 4): biochemical pActivity 5.6
- LEF: biochemical pActivity 4.6
- ATM (ATM serine/threonine kinase): biochemical pActivity 4.4
- TSHR (thyroid stimulating hormone receptor): biochemical pActivity 4.4
- KCTD8 (potassium channel tetramerization domain containing 8): allosteric modulator
- KCTD16 (potassium channel tetramerization domain containing 16): allosteric modulator
- RORC (RAR related orphan receptor C): biochemical pActivity 4.68
